Organism: Caenorhabditis elegans
Source: WormEnrichr library Anatomic Associations WormBase 2018
Set type: genes associated with an anatomical structure

Genes (344):
acc-1, acc-4, ace-1, acp-2, acr-23, aex-6, agr-1, aha-1, akt-1, akt-2, alr-1, ani-1, anoh-1, aqp-5, aqp-6, ari-1.1, arl-13, arl-6, asic-1, atat-2, atg-18, avr-14, bas-1, baz-2, bbs-1,
bbs-2, bbs-5, bbs-8, bec-1, bicd-1, C01G6.4, C03A3.3, C33A12.4, C50F4.4, cam-1, casy-1, cat-1, cat-2, ccdc-149, cct-2, cct-4, ceh-13, ceh-14, ceh-20, ceh-40, cgh-1, chdp-1, che-13, che-2, che-3,
che-7, chhy-1, clc-6, clec-38, coel-1, coq-8, cpb-3, crml-1, cysl-1, daf-1, daf-7, daf-9, dat-1, dcr-1, ddx-17, deg-1, deg-3, degt-1, dgn-1, dhc-3, dlk-1, dma-1, dop-1, dop-2, dop-3,
dop-6, dsc-1, dsh-1, dyf-11, dyf-13, dyf-18, dyf-5, dyf-6, dyla-1, dylt-2, dyn-1, dyrb-1, eat-20, eat-4, eel-1, efhc-1, efn-2, egl-2, egl-21, egl-3, egl-36, egl-4, egl-43, egl-44, egl-46,
egl-5, elp-1, elpc-1, erm-1, exc-9, exl-1, exoc-8, exp-1, F08G12.1, F47G4.5, F49H12.4, fat-1, fat-4, fbl-1, fkh-9, flp-20, flp-21, flp-22, flp-3, flp-4, flp-8, fmi-1, frm-4, frm-8, frpr-4,
gab-1, gar-1, goa-1, gpa-14, gpa-16, grd-8, hecw-1, hlh-13, hlh-14, hlh-25, hpo-30, hsp-4, hyls-1, ida-1, idpp-1, ifta-1, igcm-1, ins-11, ins-2, ins-22, ins-23, ins-3, ins-4, ins-5, ins-6,
ins-7, ins-8, inx-12, inx-13, inx-18, inx-3, inx-7, jbts-14, kal-1, kpc-1, kqt-1, kqt-3, kvs-4, larp-5, let-60, let-7, let-756, let-805, lgc-12, lgc-37, lgc-53, lgc-55, lgg-1, lin-14, lin-4,
lin-41, lys-1, mab-21, madd-2, madd-4, mapk-15, max-2, mbl-1, mca-3, mec-1, mec-10, mec-12, mec-15, mec-17, mec-18, mec-19, mec-2, mec-3, mec-4, mec-5, mec-6, mec-7, mec-8, mec-9, mfb-1,
mig-1, mig-10, mig-2, mig-5, mir-124, mir-241, mir-84, mks-3, mksr-2, mps-1, mpz-1, mtd-1, mtm-9, mtr-4, mua-6, mup-4, myrf-1, nas-3, nck-1, ncr-1, ncs-7, nhr-111, nid-1, nipi-3, nlg-1,
nlp-11, nlp-6, nlp-69, nlp-7, nob-1, nphp-1, nphp-2, nphp-4, npr-1, npr-2, nssp-59, nssp-76, nubp-1, ocr-4, octr-1, oig-8, osg-1, osm-12, osm-5, osm-6, osm-9, pag-3, paqr-1, pat-12, pat-2,
pat-4, pat-6, pcrg-1, pdf-1, pdfr-1, pept-3, php-3, pig-1, pkc-1, pkc-2, pnc-1, poml-1, ppm-2, prde-1, ptl-1, ptrn-1, rab-10, rbm-39, ref-2, rfip-1, rhgf-1, rhgf-2, ric-4, rig-6, riok-1,
rpm-1, rsp-3, rsp-6, sad-1, sam-10, sax-3, sax-7, scc-1, scrm-3, sdn-1, ser-2, set-2, shw-3, snf-3, sox-2, sox-3, spas-1, srab-12, srj-45, sto-4, str-33, sulp-2, sup-26, svh-5, tba-1,
tba-2, tba-7, tba-9, tbb-1, tbb-2, tbb-4, tcl-2, tiam-1, tig-2, tmem-17, tmem-231, tol-1, top-1, trpa-1, tsp-17, tsp-7, tub-1, twk-46, txdc-9, tyra-2, tyra-3, uig-1, unc-103, unc-104, unc-115,
unc-2, unc-23, unc-32, unc-36, unc-40, unc-47, unc-5, unc-53, unc-62, unc-69, unc-7, unc-73, unc-8, unc-86, unc-9, vab-1, vab-3, ztf-6, zyg-8

Set: mechanosensory neuron(WBbt:0008431)
